TRPV4 (Homo sapiens): relations recorded in curated interaction databases

TRPV4 interacts with AKAP5 (BioGRID) [PMID 18701070]; ARRB2 (IntAct/BioGRID) [PMID 17620599]; CALM1 (HPRD) [PMID 12724311]; CALM2 (HPRD) [PMID 12724311]; CALM3 (HPRD) [PMID 12724311]; CANX (IntAct) [PMID 16293632]; DCAF6 (BioGRID) [PMID 36688959]; EYA4 (IntAct) [PMID 32493776]; FYN (BioGRID/HPRD) [PMID 12538589]; HCK (BioGRID/HPRD) [PMID 12538589]; HIF1AN (IntAct) [PMID 21251231]; ITCH (BioGRID/HPRD) [PMID 17110928, 20650893]; KRIT1 (BioGRID) [PMID 12724311]; LCK (BioGRID/HPRD) [PMID 12538589]; LYN (BioGRID/HPRD) [PMID 12538589]; MAP7 (BioGRID/HPRD) [PMID 14517216]; MYCN (BioGRID) [PMID 35013218]; OS9 (BioGRID/HPRD) [PMID 17932042]; PACS1 (BIND) [PMID 15692563]; PACSIN1 (HPRD) [PMID 16627472]; PACSIN2 (HPRD) [PMID 16627472]; PACSIN3 (HPRD) [PMID 16627472]; RAN (IntAct) [PMID 24855949]; SRC (BioGRID/HPRD) [PMID 12538589]; TRPV1 (HPRD) [PMID 17932042].
TRPV4 interacts with YES1 (BioGRID/HPRD) [PMID 12538589].
TRPV4 is in a complex with AQP4 (CORUM) [PMID 22328087]; ATP1B1 (CORUM) [PMID 22328087]; HEPACAM (CORUM) [PMID 22328087]; KCNJ10 (CORUM) [PMID 22328087]; MLC1 (CORUM) [PMID 22328087]; SNTG1 (CORUM) [PMID 22328087]; STIM1 (CORUM) [PMID 25972993].